TNFRSF14 (Homo sapiens): relations recorded in curated interaction databases

TNFRSF14 interacts with A2M (IntAct/BioGRID) [PMID 21900206]; AIFM1 (IntAct) [PMID 17353931]; APP (BioGRID) [PMID 21832049]; ATXN10 (IntAct) [PMID 17353931]; BTLA (BIND/IntAct/BioGRID/HPRD) [PMID 15568026, 16169851, 21982860]; CCDC59 (IntAct) [PMID 17353931]; CD160 (IntAct/BioGRID) [PMID 21982860]; CDC37 (IntAct) [PMID 17353931]; CEP126 (IntAct/BioGRID) [PMID 21900206]; CHD3 (IntAct/BioGRID/HPRD) [PMID 16169070]; CNIH4 (IntAct) [PMID 17353931]; DCD (IntAct) [PMID 17353931]; DGKD (IntAct/BioGRID) [PMID 21900206]; DHX9 (IntAct) [PMID 17353931]; DNAJA1 (IntAct) [PMID 17353931]; DPM1 (IntAct) [PMID 17353931]; DRAP1 (IntAct/BioGRID) [PMID 21900206]; DYNLL1 (IntAct/BioGRID) [PMID 21900206]; EIF3E (IntAct) [PMID 17353931]; EIF3I (IntAct) [PMID 17353931]; ESR1 (HPRD) [PMID 12093804]; FOXD4L6 (IntAct) [PMID 32814053]; GCLM (IntAct) [PMID 17353931]; GCN1 (BioGRID) [PMID 17353931]; GDI2 (IntAct) [PMID 17353931].
TNFRSF14 interacts with GET4 (IntAct) [PMID 17353931]; GRB2 (IntAct) [PMID 17474147]; HDAC3 (HPRD) [PMID 11463856]; HDAC4 (HPRD) [PMID 11463856]; HNRNPL (IntAct) [PMID 17353931]; HPRT1 (IntAct) [PMID 17353931]; HSPBP1 (IntAct) [PMID 17353931]; HSPE1 (IntAct) [PMID 17353931]; HTRA2 (IntAct) [PMID 17353931]; IMPA2 (IntAct/BioGRID) [PMID 21900206]; ITFG1 (IntAct/BioGRID) [PMID 21900206]; LHPP (IntAct) [PMID 17353931]; LTA (IntAct/HPRD) [PMID 9153189, 9462508]; MAIP1 (IntAct) [PMID 17353931]; MBTPS1 (IntAct/BioGRID) [PMID 21900206]; MICOS13 (IntAct) [PMID 17353931]; MIF (IntAct) [PMID 17353931]; MRM3 (IntAct) [PMID 17353931]; NCLN (IntAct) [PMID 17353931]; NDUFS2 (IntAct/BioGRID) [PMID 21900206]; NRIP1 (HPRD) [PMID 9774688]; P4HB (IntAct/BioGRID) [PMID 17353931]; PCED1A (IntAct) [PMID 17353931]; PDIA6 (IntAct/BioGRID) [PMID 17353931]; PER2 (IntAct) [PMID 17353931].
TNFRSF14 interacts with PFDN2 (IntAct) [PMID 17353931]; PRMT1 (IntAct) [PMID 17353931]; PSMA3 (IntAct) [PMID 17353931]; PSMB1 (IntAct) [PMID 17353931]; PSPH (IntAct) [PMID 17353931]; RAD21 (BioGRID) [PMID 22145905]; RIGI (BioGRID) [PMID 32513696]; RPL36 (IntAct) [PMID 17353931]; RUVBL2 (IntAct) [PMID 17353931]; SEC11A (IntAct/BioGRID) [PMID 17353931]; SERPINA4 (IntAct/BioGRID) [PMID 21900206]; SLC25A10 (IntAct) [PMID 17353931]; SLC25A22 (IntAct) [PMID 17353931]; SPCS2 (IntAct) [PMID 17353931]; SRPRB (IntAct) [PMID 17353931]; SSB (IntAct) [PMID 17353931]; SSR4 (IntAct) [PMID 17353931]; ST13 (IntAct) [PMID 17353931]; TAF1 (BIND) [PMID 12808131]; TARDBP (IntAct) [PMID 17353931, 32814053]; TNFSF13 (DIP/BioGRID/HPRD) [PMID 10706119]; TNFSF14 (IntAct/BioGRID/HPRD) [PMID 9462508, 10318773, 10799510, 11390428, 26977880]; TRAF1 (IntAct/BioGRID/HPRD) [PMID 9162022]; TRAF2 (IntAct/DIP/BioGRID/HPRD) [PMID 9153189, 9162022, 10799510, 17353931, 19332782]; TRAF3 (IntAct/BioGRID/HPRD) [PMID 9162022, 10799510].
TNFRSF14 interacts with TRAF5 (IntAct/BioGRID/HPRD) [PMID 9153189, 9162022, 10799510]; UBQLN4 (IntAct/BioGRID) [PMID 21900206]; UGGT1 (IntAct/BioGRID) [PMID 17353931]; VCP (IntAct) [PMID 17353931]; VIM (IntAct/BioGRID/HPRD) [PMID 16169070]; WDR73 (IntAct/BioGRID) [PMID 21900206]; ZBTB48 (IntAct/BioGRID) [PMID 21900206].